microRNA set: cytoplasmic translation (GO:0002181)
Species: Mus musculus
Database: miEAA, GO Annotations indirect mature

microRNAs (40):
- mmu-miR-3113-5p
- mmu-miR-362-5p
- mmu-miR-24-3p
- mmu-miR-3082-5p
- mmu-miR-290a-5p
- mmu-miR-466p-3p
- mmu-miR-5125
- mmu-miR-466c-3p
- mmu-miR-3089-5p
- mmu-miR-1928
- mmu-miR-1195
- mmu-miR-466o-3p
- mmu-miR-340-5p
- mmu-miR-3087-3p
- mmu-miR-5123
- mmu-miR-466b-3p
- mmu-miR-1199-5p
- mmu-miR-3064-5p
- mmu-miR-3110-5p
- mmu-miR-221-3p
- mmu-miR-222-3p
- mmu-miR-694
- mmu-miR-495-3p
- mmu-miR-3065-5p
- mmu-miR-3470b
- mmu-miR-3085-3p
- mmu-miR-876-5p
- mmu-miR-5135
- mmu-miR-1192
- mmu-miR-292a-5p
- mmu-miR-375-3p
- mmu-miR-1a-3p
- mmu-miR-3470a
- mmu-miR-466m-3p
- mmu-miR-881-3p
- mmu-miR-212-5p
- mmu-miR-759
- mmu-miR-1b-5p
- mmu-miR-1955-3p
- mmu-miR-484
